Organism: Mus musculus
Source: miEAA, GO Annotations indirect mature

microRNAs (22):
mmu-miR-340-5p, mmu-miR-297a-5p, mmu-miR-425-5p, mmu-miR-500-3p, mmu-miR-466q, mmu-miR-362-3p, mmu-miR-24-3p, mmu-miR-3098-5p, mmu-miR-501-3p, mmu-miR-466i-3p, mmu-miR-26a-5p, mmu-miR-124-3p, mmu-miR-1969, mmu-miR-329-3p, mmu-miR-3471, mmu-miR-30e-5p, mmu-miR-17-5p, mmu-miR-3087-3p, mmu-miR-223-3p, mmu-miR-7b-5p, mmu-miR-301b-3p, mmu-miR-543-3p

microRNA set: regulation of clathrin-dependent endocytosis (GO:2000369)
